# MBD6 (methyl-CpG binding domain protein 6)

Organism: Homo sapiens
Source: ChEA3 tissue library, urinary
Content: genes co-expressed with the factor in samples of this tissue

Co-expressed genes (300):
RNF44, ATN1, CRTC1, FAM193B, SF1, LRCH4, TMEM94, BICRA, SYVN1, ULK1, SH2B1, MED25, RFX1, CLASRP, RAB11B, FBRS, SPPL2B, FBRSL1, LDB1, MLLT6, CTDSP1, ZNF362, ZNF467, ANO8, PCIF1,
SYNGAP1, DVL3, JUND, MAP2K7, INPPL1, ZNF76, UBALD1, APBB3, SRF, ZNF513, PHF1, USF2, FIZ1, KDM6B, RARA, CIC, RERE, PTPN23, MIDN, DAB2IP, PRPF40B, ERF, ZNF384, CNOT3, GIGYF1,
NXF1, PCGF2, RANBP10, HDAC5, LENG8, ABCA2, NPEPL1, TSC2, BRD4, MLLT1, PHF2, MGRN1, ZFPM1, HEXD, MATCAP1, TAF1C, ATXN2L, CPAMD8, PAX2, FHIP2B, MINK1, SIN3B, SPSB3, FOXP4, ZMIZ1,
UNK, PLA2G6, SIX5, DYRK1B, ZNF865, YJU2B, PACS2, TMEM8B, DTX3, AHDC1, PCED1A, MXD4, RXRB, WHRN, PTOV1, RGL2, ZFTRAF1, EBF4, JUN, HOXB8, ARAF, PIP5K1C, FHIP1B, CUX1, ATXN7L2,
MARK2, HOXC10, SCX, CHKB, GLI4, ZMIZ2, KCNC3, TESK1, TMEM259, LTBP3, BTBD2, ATP13A1, TSPOAP1, HOXB5, BAHCC1, PPP1R12C, AUTS2, PTMS, TBKBP1, SP2, INTS15, GABBR1, HOXC4, UCKL1, SLC22A17,
SMARCD3, NR2F2, RING1, HOXB6, SSBP3, HIP1R, ZBTB7A, AC009336.19, PCSK4, RHPN1, CASKIN2, ZNF580, SRRM2, AKAP8L, HOXD9, EVL, DENND6B, RP11-40A7.2, ATAT1, ARHGAP33, HOXD4, GNAS, IKZF4, SNRNP70, KB-1269D1.8,
DMPK, ELFN1, MAPK8IP3, SH3GLB2, CROCC, WASH7P, ARID1A, SSBP4, ZFP36L1, MT-ND1, USP20, NISCH, ACIN1, EGR1, RTL5, ARHGAP39, PER1, PPIL2, MIB2, TMEM175, RUSF1, GAK, ADGRL1, MZF1, SEMA6C,
PRR12, CHD3, RAB40C, ZDHHC1, TRIM8, ZNF653, HDAC7, IFT140, PIGQ, SOX12, CYTH2, NCOR2, TBC1D17, RNF10, NPIPB3, KAT5, MAN2C1, NOXA1, WASH2P, GRIK5, PILRB, OTUD5, PABPN1, MYO15B, NFYC,
TOB2, PRR36, MAU2, ADAMTS10, TLE2, SHC2, RELA, DCAF5, UNC5B, RP11-834C11.12, KAT2A, SGSM3, REXO1, BRD1, ZNF414, ROGDI, TMEM198B, MAP1LC3A, CRTC2, GRIPAP1, TRAF4, RP11-231C14.4, ZNF579, NPIPB11, RNF31,
HOOK2, ATF6B, ZFAND3, EFS, OBSL1, RP4-740C4.5, SOX13, TLE5, HMG20B, MEF2D, RHOT2, EML3, ZDHHC8, UNCX, HOXA3, PI4KA, CAMSAP3, SIDT2, ARC, ZNF692, SYMPK, AGER, CNTFR, HOXC6, TRABD2B,
CTBP1, DXO, SLC25A25, PIANP, ZNF821, AKAP17A, ZNF592, FBN3, HDAC10, PRKD2, FGF17, CREBBP, TCEA2, NAB2, GSK3A, B4GALNT4, CACNB3, EVI5L, ATG4B, LRRC24, WIZ, PLXNB2, DDR1, CDK9, MTA1,
GTF2IRD1, CMIP, TRAPPC14, XAB2, CXXC1, DLG4, RNF208, BCAM, DRC4, PLXNB1, ARL8A, PRKACA, HOXB3, ZNF517, PIK3R2, RABEP2, ZSCAN1, PI4KAP2, ATF3, CCDC61, CDK10, TJAP1, ACAP3, ZSCAN18, NLGN2
